Kinase: IRAK1 (interleukin 1 receptor associated kinase 1)
Species: Homo sapiens
Database: PTMsigDB
Category: kinase substrate sites from in vitro kinase-to-phosphosite screens

Substrates and sites (58):
- ANXA5 (annexin A5): T111
- ARFGAP1 (ARF GTPase activating protein 1): S348; T350
- ATP5F1A (ATP synthase F1 subunit alpha): S52
- CALD1 (caldesmon 1): S17
- CARHSP1 (calcium regulated heat stable protein 1): S141
- CDV3 (CDV3 homolog): T4
- CHMP4B (charged multivesicular body protein 4B): T103
- CHMP5 (charged multivesicular body protein 5): S86
- CIAPIN1 (cytokine induced apoptosis inhibitor 1): S292
- CNN2 (calponin 2): S217
- CNN3 (calponin 3): S213
- CTTN (cortactin): S135
- EDF1 (endothelial differentiation related factor 1): T10
- EEF1B2 (eukaryotic translation elongation factor 1 beta 2): S175
- EEF1D (eukaryotic translation elongation factor 1 delta): T129
- EIF3E (eukaryotic translation initiation factor 3 subunit E): S442
- EIF4A1 (eukaryotic translation initiation factor 4A1): S394; T393
- FAM120A (family with sequence similarity 120 member A): S944
- FNBP1L (formin binding protein 1 like): S431
- FUS (FUS DNA/RNA binding protein): S359; S366
- FXR2 (FMR1 autosomal homolog 2): T610
- GSPT1 (G1 to S phase transition 1): S62
- HEXIM1 (HEXIM P-TEFb complex subunit 1): S268
- HNRNPK (heterogeneous nuclear ribonucleoprotein K): T70
- HNRNPU (heterogeneous nuclear ribonucleoprotein U): S780
- HSPB1 (heat shock protein family B (small) member 1): S176
- HYPK (huntingtin interacting protein K): S65
- IRAK1 (interleukin 1 receptor associated kinase 1): S477; S371; S375; S376
- JPT2 (Jupiter microtubule associated homolog 2): S45
- KDM3B (lysine demethylase 3B): S766
- KIF5B (kinesin family member 5B): S950
- LASP1 (LIM and SH3 protein 1): T63
- LGALS1 (galectin 1): S8
- LSM14B (LSM family member 14B): S349
- MAP4 (microtubule associated protein 4): S5; T11
- MAPK1IP1L (mitogen-activated protein kinase 1 interacting protein 1 like): S6
- MCM2 (minichromosome maintenance complex component 2): S26
- MYH9 (myosin heavy chain 9): S1892
- NACA (nascent polypeptide associated complex subunit alpha): S191
- NUP153 (nucleoporin 153): S1414
- PDLIM1 (PDZ and LIM domain 1): S130
- PICALM (phosphatidylinositol binding clathrin assembly protein): S464
- RBM14 (RNA binding motif protein 14): S520
- RPS28 (ribosomal protein S28): S4
- RPS29 (ribosomal protein S29): S9
- SERBP1 (SERPINE1 mRNA binding protein 1): S199
- SET (SET nuclear proto-oncogene): S140
- SNRNP200 (small nuclear ribonucleoprotein U5 subunit 200): S17
- SNRPA1 (small nuclear ribonucleoprotein polypeptide A'): S226
- SPAG7 (sperm associated antigen 7): S63
- SRRM2 (serine/arginine repetitive matrix 2): S2459
- STIP1 (stress induced phosphoprotein 1): S42
- TMSB10 (thymosin beta 10): S12
- TPI1 (triosephosphate isomerase 1): S195; S198; T214; T76
- TPM3 (tropomyosin 3): T6
- UBAP2L (ubiquitin associated protein 2 like): S852; S247
- WASF2 (WASP family member 2): S442
- YAP1 (Yes1 associated transcriptional regulator): S349
